Gene set: GOBP_L_TRYPTOPHAN_CATABOLIC_PROCESS
Species: Homo sapiens
Database: MSigDB 2026.2.Hs, GO biological process
Description: L-tryptophan catabolic process
Exact source: GO:0006569

Members (9):
ACMSD, AFMID, HAAO, IDO1, IDO2, IL4I1, KMO, KYNU, TDO2
